Organism: Mus musculus
Source: miEAA, GO Annotations indirect mature

microRNAs (47):
mmu-miR-149-5p, mmu-miR-490-3p, mmu-miR-1896, mmu-miR-3085-3p, mmu-miR-129-5p, mmu-miR-302b-3p, mmu-miR-466k, mmu-miR-291b-5p, mmu-miR-3473d, mmu-miR-124-3p, mmu-miR-362-3p, mmu-miR-291a-5p, mmu-miR-302a-3p, mmu-miR-105, mmu-miR-3470b, mmu-miR-99a-5p, mmu-miR-3087-3p, mmu-miR-466n-5p, mmu-miR-3064-5p, mmu-miR-291a-3p, mmu-miR-466l-5p, mmu-miR-5125, mmu-miR-466d-5p, mmu-miR-302d-3p, mmu-miR-155-5p,
mmu-miR-33-5p, mmu-miR-760-3p, mmu-miR-1983, mmu-miR-99b-5p, mmu-miR-5127, mmu-miR-3110-5p, mmu-miR-100-5p, mmu-miR-295-3p, mmu-miR-669d-5p, mmu-miR-703, mmu-miR-150-5p, mmu-miR-3098-5p, mmu-miR-541-5p, mmu-miR-412-3p, mmu-miR-294-3p, mmu-miR-329-3p, mmu-miR-674-5p, mmu-miR-466i-5p, mmu-miR-883a-5p, mmu-miR-324-3p, mmu-miR-568, mmu-miR-3473c

microRNA set: positive regulation of transferase activity (GO:0051347)
